Organism: Homo sapiens
Source: GTRD 20.06 (part 1 of 9)
Method: at least one ChIP-seq meta-cluster of the factor in the promoter, -1000 to +100 bp from the transcription start site

Bound genes (23107):
MGAT3, DNAJB9, OXNAD1, SPIN1, MYO15B, CTSE, EXOC8, POP7, AC131235.3, TMC5-AS1, ZMYM2, USPL1, STAT4-AS1, TNFRSF10A-DT, WAPL, ASF1A, SNX12, MIR146B, RNF225, RUNX1T1, LIMA1, ENSG00000279296, SCNN1D, TUBB8P4, ENSG00000241146,
LDAF1, FAM111A-DT, ROM1, RNF11, PIGC, ARID1B, NR3C1, LINC02142, LOC284788, ENSG00000258957, EML5, NUDT3, ENSG00000273049, C11orf68, RAB12, HACD2, ENSG00000250432, ENSG00000213032, CXCL11, PDCL, ZNF770, LRRC46, ETFBKMT, ENSG00000225975, SACK1H,
ATCAY, NPAS4, SNORA14B, AIFM2, GLRX3, CPOX, CXCR1, ITIH6, TRIM9, ANKH, UNC5A, ERCC6L2, PNKD, ENSG00000234265, CENPP, ENSG00000278953, ENSG00000237879, AC006947.1, ENSG00000268790, CCNDBP1, ELOVL4, TMEM254, LMNTD2, SLC27A4, ZNF780B,
LINC01985, TSKU-AS1, ENSG00000229703, ENSG00000260249, VEZF1, VNN1, ENSG00000272865, ENSG00000274827, ENSG00000261832, FRG1-DT, ENSG00000258285, AL139099.4, SPTBN1, PARL, XYLT1, ZC3H10, LOC101929657, SH3BP4, GPR199P, CENPC, ANAPC7, ENSG00000272086, E2F8, ENSG00000279119, GPRIN1,
OSTM1, C1QTNF1, PSD2-AS1, CHMP1B, LOC100288416, LINC01558, BANP, RNU7-120P, ENSG00000260914, TAF2, ENSG00000252719, LSM4, AC012485.1, GLI1, ENSG00000248552, SYPL1, MAGT1, IFIH1, PTPRG, AC111194.1, ENSG00000227803, AL356017.1, SLC60A2-DT, AL359979.1, SLC25A11,
ENSG00000280331, NTNG2, SLC39A13, GNA15, AC073283.2, CCDC70, KCNH7, LOC101927237, GAS5, AP001189.5, RNF144A, KCTD6, AC013546.1, SEC14L2, TTC12-DT, AC026765.2, LNX1-AS1, RBM27-POU4F3, SAMD12, UBE2E2-DT, ENSG00000257878, MITD1, SNHG12, ZNF695, ARFGEF1,
FOLR3, AC013356.2, ENSG00000224666, ENSG00000233038, BBS7, AC073657.1, ALDH1A3, LINC00189, AL157904.1, LNCMB2, AC090587.2, ENSG00000184220, CCDC57, CYB5R5, AL160291.1, P2RX6, ANKS6, RPS7, TMEM87A, MAPK9-DT, MDH2, ATAD2, RAB40C, TGFB1I1, DNAJC10,
IRAK2, MAP2K7, ENSG00000276067, AC011500.3, ENSG00000232104, ARHGEF28, VMO1, QARS1, AC040904.1, ENSG00000238344, ENSG00000279805, FAM86C1P, MRPS21, EML2, FBXO5, CCR6, RNU4ATAC, COMMD10, KCTD3, AOX1, C3orf38, TAF5, OR51L1, TNFAIP3, MYO16,
TMEM134, YIPF2, SCG2, AC007671.1, SERPINI1, DLST, DNAAF1, VGLL4, AC012065.1, ZNF500, NLRP2, LINC01359, EEF1AKMT3, FOLR2, CD226, CD300C, CLPSL1, CLEC9A, PLD1, B3GALT9, AP000892.1, LOC102723834, TOR1A, AC051619.8, RNU6-554P,
ENSG00000231564, ENSG00000235513, POLE3, AL117332.1, ENSG00000130201, ENSG00000258570, SAXO5, IFNGR2, AC241644.3, MTAP, ENSG00000282278, RN7SL244P, CFLAR, NRN1, FMC1-LUC7L2, ZNG1E, NPTN, CDKN2B, DNAJC3-DT, MAPK3, GBP5, TFCP2L1, ENSG00000235645, ARAP3, AL513211.1,
ENSG00000279283, LTBP2, TMEM223, FRAS1, ASF1B, AC098614.1, ELOC, ENSG00000258748, SLC22A23, TRAF6, AL049775.3, SERPINH1, LINC02048, FAM187A, AL080251.1, LINC01559, AL139246.5, ENSG00000231648, CES1, TOMM22P6, AC011498.1, TUBB8P6, AC104389.5, CLN8-AS1, LHX1,
CD46P1, IGF1R, PTPN18, NDUFAF3, ENSG00000227015, LINC01271, AC097639.1, NUDT16, TRBV7-3, MEIS2, RPL7P50, BLOC1S2, TRAV30, AC009126.1, YME1L1, RSPH1, SERPINA2, TTC13, WASL, LINC02380, ENSG00000262587, ENSG00000225978, HAAO, AP005120.1, TPGS2,
ATP6AP2, BEAN1, KLHL24, AF124730.1, H3C11, GLO1, MRPS9-AS2, MRPS26, TMUB1, RPL7AP6, SH2D2A, MT-TG, RNU6-735P, TIPARP, ENSG00000217539, MED24, IL17RA, SEC11C, PSMB5, AC007610.2, WDR24, BMP1, NKAP, CFLAR-AS1, MYO6,
METTL6, PSD, RALGPS2, MYL12B, LINC02251, RNASEH1-DT, KLF11, CDK5, ENSG00000259700, ACOX3, KCNH6, ENSG00000279140, NLK, LINC00561, PSMA7, ARB2A, GJC1, RP9P, LTBR, TMEM278, DUSP19, TRIM25, LOC101929532, hsa-mir-423, SAMD10,
GCA, ENSG00000243494, XPO4, ENSG00000238266, CEP83-DT, DLX1, ENSG00000249540, AC026333.3, POLR2LP1, MIATNB, C11orf98, CNPPD1, SLC43A2, SCAMP1, ATRX, GUCY2D, MRPL11, GCLM, PIRAT1, TDRD12, ITGA9, AVL9, ENSG00000272145, AL591222.1, CCDC87,
WDR91, BACE1, GXYLT1, ABL2, PDPR2P, GARIN5A, CTSB, HMGN1P5, ENSG00000267552, GPC2, AC006026.3, EIF4E2, CHD2, ENSG00000260093, UBB, PADI1, ABCA7, AL356311.1, IQCB1, RPF2, CACNB3, ASTL, ASGR2, NMD3, ZBED4,
KRT5, BBC3, WDR25, ENSG00000248539, RPS6, ARHGAP9, PRRX2, CNMD, ENSG00000254572, FAM8A1, ENSG00000205534, CPSF6, PHLDA1-AS1, ENSG00000258887, NLGN4X, ZNF252P, MAGOH, PRKCH-AS2, DOCK7-DT, DNAH10, RNF216, AL133467.2, EPB41L4A, FBXO30, BABAM2,
ENSG00000220139, CHKB-CPT1B, FASTKD2, ENSG00000271600, FCGR3B, HOOK2, AC100797.1, BCAN, AC007036.1, PALB2, DLGAP4-AS1, ENSG00000259953, ENSG00000258674, ADGRG1, ENSG00000226659, ZC2HC1C, ENSG00000272273, MAFG, MPV17, APLP1, RNA5SP428, AL049780.2, ENSG00000282897, TSGA10IP, ENSG00000259450,
MEIS1, SAP30, GNA12, PHF6, ZNF724, ADGRE2, AC084125.1, KDF1, PVALB, PPP2R5CP, ENSG00000235924, ENSG00000260526, UGDH, AC024267.6, ZFP91, MSMO1, GALNT4, ENSG00000226756, PLK4, C12orf60, CLDND2, AC097358.2, MZT2A, MIR140, SLF2,
LIN7B, ENSG00000249986, EDIL3, ENSG00000213228, FOXJ2, MGMT, SLFN12L, CELSR1, RASL10B, AC114956.3, SVIL, TMX1, SYNE1-AS1, RNF41, CHST13, LARGE1, MPIG6B, LYZL2, LOX, ENSG00000250264, AL023881.1, PMEL, EXTL3-AS1, MYH9, ENSG00000245261,
ZNF587, HTR3A, AUTS2, TSR1, RIOK3, UBE2V1, RN7SL530P, HGD, KIF12, LINC02309, PNCK, ENSG00000251504, NEBL, CCDC102A, ENSG00000226803, ARHGEF10L, ELF3, AL442067.1, DLGAP1, RNU1-43P, CD34, ENSG00000234832, MARS1, AL080276.2, LEPROTL1,
ORC3, ENSG00000249679, SPECC1-DT, DBR1, AC026471.4, MORF4L2, ENSG00000272645, NUP155, IBA57-DT, ZNF236-DT, MATN3, ERBB3, LAMB1, PTGES2-DT, ENSG00000254255, SRP54, USP54, CXCR4, ZP3, AGFG2, AL360181.4, UQCRQ, TRMT10A, ALAD, HEY1,
SEC24B, TIGD4, ENSG00000263453, ZDHHC19, MORN1, LINC01111, ENSG00000271855, ENSG00000213630, MBL1P, ELL3, LINC02408, AC073321.1, AC005307.1, ENSG00000278643, PKD1L1, ZMYND11, RBBP6, RGS7, ZNF33A, NIBAN3, LOC100505942, PHRF1, ENSG00000254973, TRIM39, IRF8,
KDM5D, VIM, AL160411.1, ENSG00000264246, NTRAS, ENSG00000258446, NRIP1, REPS1, TMEM79, ENSG00000279590, AC093424.1, UPP1, SLC25A27, HMGCS1, ARCN1, LRG1, CD82, RELL1, ENSG00000225730, ZFYVE16, ENSG00000260493, CEP70, ENSG00000247735, DNAJC7, E2F5,
NCOR2, METAP2, ACER3, NFRKB, TTC23L, ENSG00000244513, PEX11B, RAB14, ABHD16A, RAD23B, AC005618.2, CPNE4, ATP2A1-AS1, TRIM65, DUS1L, HOXA3, ELOVL6, TRPM4, DNAJC6, EOLA1-DT, ENSG00000261235, INTS6, AL354813.1, ZNF619, FAM177B,
MTERF4, ENSG00000223458, ZNF491, ENSG00000262651, TFAP4, SMAD6, OTUD7A, KY, AL031985.3, NR1D2, GTPBP1, C5AR1, ZNF566-AS1, H1-2, AC009065.5, YBX3, STRN3, AC055811.1, SH2D7, CDKN2C, ACACB, MCUB, WHAMM, ACTR3, ENSG00000235081,
IL12RB1, GXYLT2, ENSG00000248050, NUGGC, AC108472.1, GALNT18-AS1, LINC01502, ZNF174, HHEX, SPIN2B, ENSG00000250091, AC120024.1, GDI2, RASAL1, EOMES, CBR4, RNFT2, PDE4B, PDE7B-AS1, GEMIN7, TRGV5, LINC00501, C8orf74, RNU6-112P, RNU6-263P,
ARMC8, PVT1, F10, LINC00972, RWDD1, LOC105376314, AC120114.2, BAALC, BMPR1B, RPL7P30, PMVK, ZSWIM6, DPEP1, EHF, CLNS1A, RPS26, TDP1, ENSG00000259084, IL19, ENSG00000224771, TGM1, LOC124904695, KLRG2, ENSG00000270248, PLEKHA8,
KRT16P4, DOLPP1, LOC127814295, PANK3P1, PSORS1C1, UBE2N, ZNF283, ENSG00000255819, MAP3K6, PRIM2, DUSP16, NPAS1, UBE2QL1, RPL23AP97, YKT6, ENOX2, MIR4291, PGAP4, RNF19B, ENSG00000167807, LINC01736, STOM, RABGAP1L, LOC100289479, RN7SK,
MMP17, TERB1, SEM1, USP42, COL14A1, ENSG00000214559, ENSG00000263345, LOC124900243, PRPS1, POM121C, PSMG3-AS1, SCAND3-AS1, RNU6-118P, TTF2, ZMYND8, AC122136.1, KRTAP12-2, AL135910.1, STXBP4, KLHL28, HOXA13, H4C5, ZCCHC18, AC125257.1, RN7SKP235,
ENSG00000203441, EIF1B, RPS7P1, STK32C, FMC1, ZNF763, TVP23C, ENSG00000237784, TAPT1, MFF-DT, AC092171.4, ENSG00000187695, TTC36-AS1, TPP1, HIF1A, TARS2, ENSG00000261242, ZSCAN31, ENSG00000214593, LINC01431, ITGAM, SUCLA2, CEP192, LINC02102, TMEM184C,
CATIP, CAGE1, PAF1, LMNB1, MEF2D, AF111167.1, AC027237.4, ABCB7, LINC02356, TLR6, LINC01336, LINC01169, PDHA1P1, RNVU1-7, SS18, NDUFA12, MDK, RPL10, OLFM2, PRSS29P, ENSG00000233268, MACC1-OT1, AC092802.2, PARD6A, ZNF611,
NOA1, AC093523.1, NBPF26, ENSG00000170647, AURKB, UTP25, SMIM43, RNU6-144P, ENSG00000243675, PDE1A, MRPL50, ENSG00000249692, PARGP1, PDCD2, SPEN, HMGN1, STPG3-AS1, AC121338.1, MIR3188, AC006974.1, AL357054.4, LOC101929538, ENSG00000272446, PTGER4, CES4A,
LINC01547, FOXD3-AS1, CAMKMT, NOC4L, ENSG00000279663, MIR320C1, AL662844.4, KLF3, AL360093.1, PSMD2, MYO1H, ANKRD36B, TMCC3, FAHD2A, CLIC2, HSD17B1-AS1, RASA3, PCMTD2, PMS1, CCL18, LINC00547, CALU, RTRAF, MIR4258, MBOAT7,
MIR93, CFAP157, ENSG00000257341, AL732314.6, EVL, ARMC5, OAS2, ENSG00000234705, GPN3, ENSG00000227313, SENP2, SC5D, AC009093.2, RPL36A, TRPS1, RAB24, ENSG00000280014, FAXC, RAB4A-AS1, ARL13B, PPIL4, FOXA3, LOC124900270, NR6A1, APOBEC3G,
MIR567, OFD1P6Y, ENSG00000244167, OR10AA1P, ELAC2, BID, GRAMD4, ENSG00000260156, DNAJB13, SERBP1, KIFC3, ITGA4, ENSG00000256633, SEMA7A, LGALS3, AL445649.1, PTRH2, PGC, LINC01255, TRIM47, TNFSF13, RN7SKP34, ESD, FAM110C, MBNL2,
CDK8, KCNC3, AC018521.3, POGLUT1, FBXL6, MEF2A, SLC45A4, AC010333.3, FOXL1, ENSG00000269667, AC009271.1, CHST11, TBC1D24, RMC1, RNVU1-22, EPHB6, MIR4757, MICA, CHIC2, AC136475.2, AL365295.1, ENSG00000237074, TINAGL1, OIP5-AS1, L3HYPDH,
DHRS12, CCL22, ENSG00000269811, FTCDNL1, MIR1208, RPL23AP79, KIAA1958, MYLIP, IRF1, BBS9, SMG1, BRPF3, ENSG00000254590, SIM1, SNRNP27, UBAP2L, FBXO36, PROZ, LINC00664, UBE3C, SEC62, AL158211.2, SUGT1-DT, RANBP2, IQCH-AS1,
FBXL4, RNASEL, CCDC159, IGFBP3, ENSG00000271099, ATF4, NPHP4, KIF5C, POFUT3, LINC02226, ARMCX6, CCL26, TUBA1C, FAM20C, MTOR, NPY6R, ZNF232-AS1, SPACA9, MYL6B-AS1, C8G, AC121338.2, CDS1, ZYG11B, SUCNR1, RNA5SP333,
LUZP2, ENSG00000268758, MRPS28, ENSG00000250613, GGA2, PROSER1, AC018553.2, AC008687.3, P2RX5, ZDHHC2, NCR1, IRX3, RNU6-813P, SETD3, ENSG00000279164, POU4F1, ZCCHC17, RABGEF1, XRCC5, PIK3CB, OR5AP2, HPS4, SFXN5, MSX2, MAP4K1,
LENG8-AS1, ENSG00000224361, PSMD11, SPAG8, C1orf198, RNU2-6P, ACTL7B, DNAJC9, NRBP2, ZNF311, YLPM1, MCRIP2, PTGR2, VCL, KRI1, CORO7, WDR90, SYNE1, SDHAP2, NDUFV1, ZNF232, ENSG00000254692, FBXL12, RPS19, ATP2A2,
TMEM243, DLEU2, KRTAP5-5, CCDC59, CDC42, COG8, RTN4R, CWF19L2, SMAD2, XKR8, CNGA3, SCARA5, IL6ST-DT, HPF1, RDH14, RNA5SP215, BCAS2, CIAO1, BTG2-DT, PTGIR, AL035427.1, C6orf52, AL589843.1, TRIM34, RNA5SP119,
AC138207.4, ENSG00000258657, SEPTIN4-AS1, STIM1, CCDC169, AC243960.3, ENSG00000227028, MIR3143, NUDT8, HNRNPH3, LOC124904522, MANSC1, LOC107986749, CRY2, ZNF581, ZBBX, RACK1, SLC25A1, AC093620.1, MIR6821, CCM2, TRAJ27, ENSG00000223841, UBXN2B, AL139142.1,
CFAP100-DT, ENSG00000231747, SHLD1, ENSG00000269755, AC006238.1, ENSG00000257097, SMIM22, ENSG00000228839, CBR1, LPXN, NAPG, ST6GALNAC4, AC087276.2, ENSG00000268543, RPL23, CSTF2T, AC091493.1, ENSG00000249157, ENSG00000224260, KCND1, SNHG20, CCDC88C-DT, CHI3L2, CPSF2, KCNIP2-AS1,
POLR2B, VEPH1, AC026470.2, ENSG00000283189, KNL1, KRT6B, ENSG00000225446, SNORD10, CLCN2, EIF6, AC037486.1, MIR7156, EIF5, IGLV3-7, PITX1-AS1, PRAME, ENSG00000279863, RPL13, MYO3B, FGFRL1, B3GALT6, EFNA5, VTRNA1-1, LINC01819, TMEM220-AS1,
TAP1, ENSG00000226636, MIMS1, MAP3K8, CD3D, RGCC, ST3GAL6, ANXA8, NOP9, AGBL5-AS1, SV2B, RPS6P17, ZNF484, SEC24A, FANCE, NTHL1, RENBP, ENSG00000253582, RNU6-319P, MYBPC1, LOC101929536, CYTH2, MPRIP, TNNT3, LINC02621,
LOC124903257, ZBTB8A, CGB2, AGPAT5, RCAN3, DNAJB6, RPS15AP30, ZNF341-AS1, F2RL2, TSN, TMEM263-DT, ENSG00000228238, SLC52A3, ZNRF1, ENSG00000232422, BIN3, FAS, MPDU1-AS1, TFB1M, KLRG1, SNF8, PTGS2, PNKP, IL11RA, PSMB9,
MBNL1-AS1, RAMAC, AL078645.1, PSEN1, LINC01871, EMD, PRAF2, MMP1, NT5C, MRPL17, LINC-ROR, INSL6, RN7SKP107, PRELID2, GRIN1, RNU6-880P, ELL2, TRBJ2-2, CIITA, ENSG00000267530, LOC101927839, UQCC1, RFK, GAS1RR, RNY3P11,
ENSG00000234688, PTOV1-AS1, MAN1B1, FAM174B, ZNF791, SUMO3, CDHR2, LOC124902826, AP003119.1, CHN1, MARCHF6-DT, AC004817.3, BCCIP, RNF175, NPIPB2, ENSG00000226500, GSE1, DENND4A, ENSG00000270084, ENSG00000261606, CLDN23, AMH, KIN, MRPL49, MSL1,
SPATA17, TGM5, RER1, PRKCZ-DT, LOC124900521, RBM22, GPR15LG, MAGEF1, STAM-DT, AL161729.2, AL450344.1, EXOSC2, APAF1, GGPS1, L3MBTL4-AS1, CDC27, DNAJB5, CCDC51, NID1, ASAP1, LAMA5, CLCN5, ZNF708, CMPK2, ZP1,
PPP2R5C, TMEM69, COMMD4, CEP43, ENSG00000228393, VTI1A, ENSG00000258529, SIT1, AC083880.1, LINC01812, CDR2, MAP7, LINC01779, LOC124900372, DPY19L2P4, SIGLEC11, VXN, SLC9D1, HYAL4, BOLA1, STAB1, SPACA6, ZKSCAN4, ZFAND1, MIR5087,
FOXP1, RNA5SP354, CAMP, RCL1, PRNT, LINC01852, PLS1, GCSH, SLC12A2, COQ9, TRIP11, USE1, ENSG00000226472, AL132801.1, IRS1, AL359258.2, HEBP2, PDPR, LINC02863, HIC1, ENSG00000255427, PEX12, UROS, GNPTG, TPI1,
SLC27A2, PRORP, DCLRE1A, RNA5SP243, AC018690.1, EIF4G1, MEX3A, ENSG00000228175, RSAD2, UBE3A, LCE1C, ENSG00000262708, NBPF12, AC055717.2, SNORD1A, ENSG00000268133, MLEC, CRYL1, RNASEH2C, ALPK2, RNU12, TMEM94, SH3D19, HMOX2, NEU3,
ENSG00000233975, AC139149.1, ENSG00000214289, SRSF9, NEURL4, TLE3, ZNF76, PROX1, MIR4269, AC021549.1, AC122719.2, SMNDC1, BOLA3, TFAP2C, SYCP2, ENSG00000260848, TMCO5A, ENSG00000228293, ENSG00000263154, ASIC1, RNU6-380P, CCDC85C, ZNF551, ALKBH8, ENSG00000267717,
ENSG00000259098, VDAC2, ACBD7, CPS1, HMGN5, CIDEC, MAP4K5, UPF2, PEX5, ZFPM2, ZC3H6, MEGF9, ENSG00000269737, ZC3H15, ASNS, FDX2, ZNF879, NOL3, CMTR1, RPS3A, TMEM127, MSL3P1, ENSG00000205682, NFE2L1, CDK11B,
MIR188, GAREM2, CHROMR, AL442128.2, EIF1AY, MYO5B, LPP-AS2, AC068722.2, MYO9B, TSPYL4, AC009097.3, DCUN1D2, MSRA, FOXA2, LAMTOR5, ENSG00000179277, ZNF229, MYPOP, GNPDA2, ENSG00000217950, ENSG00000228261, RAB11FIP1, ZNF460-AS1, RNF139-DT, ECE1,
BTNL12P, LRP1, GRM7, PLCXD3, ENSG00000283234, ENSG00000254853, CSRP3, GOLGA8A, DCBLD2, CIMAP3, DNAAF6, TM2D1, RMND5A, HOOK3, HMGB3P4, NOTCH1, RNU1-2, ZNF235, ENSG00000260159, FCER1G, AL451042.1, AC011676.4, UQCC6, MTG2, PPIAP46,
GABRA6, RPL21P18, RGPD4-DT, AC009133.2, FBXO16, RNU6-348P, SLC9A5, STOX1, BCL7C, PXT1, LINC00229, STX16, MRPL34, H3P9, ENSG00000267591, ZBTB17, RN7SKP16, AAR2, SPRYD3, SKP1, PECAM1, PLCB4, LOC124901990, ENSG00000255093, TFPI2,
SCAMP2, ENSG00000237990, LLPH, MIR6853, ENSG00000231856, ZNF133, STK33, AC114488.3, WDR53, ABCD2, LINC00853, TMEM181, CDK12, PPP2R2B, DYNLRB1, ENSG00000238013, RNF183, ZNF747, KAT5, RMND5B, LAMA4, RNF146, ARHGAP32, TSPYL1, TNK2,
MAGEH1, SIRPA, RRP9, RHOBTB2, COQ10B, DLX2, AC011466.3, AC040170.1, APOM, DEPDC7, LRRC20, ANKRD34A, LRRC47, FAAH2, MRPL43, MIR3197, KRT8P25, DFFB, ANKRD28, IQCK, GAPT, PCSK4, KLF10, PTH1R, RBMX2,
CHRNG, SUGT1P3, TRIB1, AP4M1, EIF4A1, SFXN1, KLRC1, SRSF10, DDX41, ATG4A, ENSG00000257303, CYBC1, TTLL4, H2BC4, PGLS, HNRNPH2, ENSG00000279886, ENSG00000279391, YEATS2, ZNF692, AC148477.4, RPS13, CEBPB-AS1, EIF3G, AC008750.5,
ARAP1, ENSG00000272164, GMEB2, LOC124906135, MYT1, KCNAB1, SENCR, LINC02845, SLC37A4, AC005229.4, ENSG00000223791, QTRT1, KCNQ3, NAA38, RGS19, CCDC142, PCYT1A, APOL2, TNRC18, EPGN, ENSG00000187534, PPP1R35-AS1, RAB17-DT, SLC25A44, ENSG00000233529,
ALCAM, MIR3189, NGFR, PAXBP1, PPA2, SNORD93, ENSG00000267121, IFT25, ENSG00000204791, GRK4, YAF2, ENSG00000279692, POLR3G, ENSG00000255050, SELENOV, AC008608.2, ATF2, CBR3-AS1, TFPT, RNU4-14P, SPOPL, TDRD3, EP400, CHCHD2P1, IKBKB,
RAB27A, IFNE, PCDHAC2, YWHAH, ENSG00000158747, UNC45A, AL669970.2, MRNIP, SH3TC2, SNORA7A, SLC37A2, ENSG00000273154, GPR89P, CCDC91, GNG2, MBL2, PRPF6, HOMER1, PPARGC1B, ENSG00000268804, CD96, AC078929.1, LINC01549, AC022613.2, RASD1,
TMPO, EOLA2-DT, SUPT4H1, ZDHHC3, FHL3, ROCK1, KMT2D, WARS1P1, DDC-AS1, CDR2-DT, CRKL, PINX1, USP17L2, ENSG00000273249, AFF4-DT, LYPLA1, POP5, DAGLB, TEX9, ENSG00000259389, KAT2B, C8orf44, TARDBP, ZNF582, SNX17,
KRABD2, AC003991.1, Vault-3, MAN2A1, AC005972.3, TRA2B, MTMR9, NONO, ANKRD13C-DT, ZKSCAN8, TTC8, ENSG00000249830, TIMM22, IGF2BP2-AS1, GOLPH3L, UQCRB-AS1, ENSG00000255057, CORO1A, GTF2IRD2B, ZNF638, ELF4, CYP7B1, MIR6811, SATB2, OTUD5,
EVI2B, CATSPERG, TRABD2B, MIR4527HG, AL592430.2, NLRC5, AC084030.1, ENSG00000239405, BMPR2, ENSG00000234699, ZNF761, CUL1, ENSG00000243280, NPHP1, FAM3B, FDPSP9, MTCO3P47, MDH1, NAA40, SMIM9, ENSG00000249738, IPO9, LOC105374308, SH3BP5L, AC093911.1,
S100P, YJU2B, ENSG00000271220, PARP3, AC013394.1, ENSG00000204709, C1orf220, LINC02018, KCNJ15, TFE3, RGS14, ENSG00000256827, TSNAX, HTT-AS, CLEC4G, NDUFB5, ENSG00000279407, C1orf210, ANTKMT, MIS12, CLDN4, ENSG00000231808, KIAA1614, ENSG00000219681, SLC25A32,
CYLD-AS1, F12, ENSG00000242001, AC008572.1, UBE2O, ASAH1, AC048344.4, KPNA7, ZNF487, SNX32, PDLIM1, HOXC11, ENSG00000271581, FASTKD5, TBL1YP1, CD82-AS1, AHNAK, MTX2, AC239799.1, AC106820.4, HTATIP2, ENSG00000275406, LOC105370921, LYSMD1, ENSG00000241690,
SCRIB, AC025822.2, ENSG00000271938, IL22RA2, AC023511.1, KIF17, LOC101927495, WDFY1, AL357874.2, SNORA17B, SLC49A4, NMBR, TM2D3, ENSG00000240435, MIR26A1, GCOM1, ANKFY1, SNX14, LOC101927410, LINC01145, LRP4, YRDC, AC060766.4, DNMT3B, MIR4322,
LINC02015, ENSG00000248587, MIR205HG, PUM1, ENSG00000233806, ENSG00000259788, DTWD2, ENSG00000230457, STK32A, ENSG00000216621, LINC00863, SOCS5, BRI3BP, TPD52L1, PDCD11, USP21, RNA5SP199, ATP2B4, ZNF132, ENSG00000250770, CBX4, BAX, SIK2, FBXO38, SNORD72,
AC087222.1, ALG13, MIR135B, MFN1, DRC7, ENSG00000232342, PSAT1, AC005392.3, CKMT2, MIR194-1, TRIM24, ENSG00000200708, VPS37C, RNU5B-1, TADA2A, LINC01776, PRICKLE2, STK16, MBD5, PSMC6, JPX, KRT223P, ZBTB43, HOXB6, TTC32,
ZFPL1, TGFBR2, CEBPA, RPS8P6, PDE6D, MPC2, LHFPL6, ANKRD9, SLC4A2, TEX14, UNC5C, ENSG00000280326, ENSG00000281348, CHP1, CRAMP1, LRIG2, CFAP70, SLC71A3P, AC025287.2, BACC1, TOR1B, AC034223.1, SDF4, AL139099.1, RNU2-2,
PPP1R16A, ZNF195, UGT2A2, LTN1, ENSG00000249852, TNNC2, NDFIP2-AS1, ARHGAP18, SORBS3, RNA5SP452, CHTF18, DNAJA3, ENSG00000275254, VCAM1, GAPDH, ENSG00000255329, AGRN, LINC03070, AL691432.2, DLX3, ENSG00000258645, MED19, MAP3K2, ELMOD2, ENSG00000261471,
GLS2, SLC41A3, MIR583, PPP1R13L, FHL2, GCH1, GALNT14, USP3, AC004895.1, AC090617.2, TRAV26-1, CRISPLD1, LOC100420254, EFCC1, RPS2P46, MIR5583-1, CNGB1, MIR483, ZFP57, GJA3, MIR5093, COL9A1, RNA5SP95, LNC-LBCS, NDUFAF7,
MTRFR, ZNF598, ENSG00000226570, ZNF367, MIR3137, WASH3P, GOLGA2, CCNK, ENSG00000259288, SRCAP, RANGAP1, IFITM10, HDHD3, FILIP1, SERP1, HOTAIRM1, EXD1, FOXJ1, FERRY3, SMPD2, GSR, SIGLECL1, ENSG00000270705, TOMM40L, SEPTIN2,
ENSG00000273184, ENSG00000279753, TRPC1, CD6, ENSG00000279735, HSPA4L, RAP1GDS1, CALCOCO1, ENSG00000240875, ENSG00000176222, NCKAP1, RSRP1, IQGAP3, KCNJ5, BFSP2, ENSG00000245330, VARS1, AC145124.1, RN7SL328P, AC004917.1, LCMT1-AS1, ENSG00000215765, GLYCTK, RNA5SP429, PPIAP76,
IFI27, SSBP2, ENSG00000255575, ODAD4, ZNF805, PPHLN1, AC064807.3, PRDX1, ENSG00000283467, LINC02352, VCF2, ENSG00000247199, GPX5, LRRC8B, ENSG00000271426, ENSG00000225742, ZBTB2, PLA2G6, PCDH15, RBMXL1, LOC102724877, PNN, ABLIM3, ENSG00000269646, CRISP3,
GREB1L-AS1, PISD, ENSG00000220804, TRPC6P5, AC105020.6, CSTB, AC084871.1, KIF15, TAPBPL, DYNLRB2, FAM20B, RBPMS, MT-ND5, RSAD1, ENTPD8, CEP350, RSPO2, ENSG00000280161, SIAH1, AP2B1, EZH1, SLC40A1, HEXIM1, RETREG2, ENSG00000275625,
LHX9, WDR70P1, LDAH, HOOK1, ENSG00000204685, SNRPD3, UBALD2, ENSG00000278050, SLC25A20, MAN2B1, CLTRN, MAPKAPK3, AC093503.1, ENSG00000214264, AC007728.3, FGF8, ENSG00000279672, LINC00460, LOC124906013, FOXO4, LLPH-DT, AC113382.2, ENSG00000251396, HMGN4, GLI4,
PPP1R12A-AS1, AC134772.1, PCDH17, CYP4Z2P, LINC02285, ENSG00000254860, CD53, AP001107.5, C1R, PICART1, H4C16, ENSG00000280344, SMYD2, ATP8B2, TMEM187, BRINP3-DT, LINC01637, AC020934.2, CD1D, CRYGN, MARVELD2, AC027644.3, MIDN, EIF4A2, RNA5SP298,
TIAM1, LOC124905170, LINC01293, SNRNP35, SLC7A13, RN7SL849P, NR1D1, ACOT6, BASP1, AKAP1-DT, ISLR, ENSG00000176700, PPP2R5A, ADAM29, ENSG00000234219, ROCK1P1, BIVM, NFKBIE, ABCB9, NME7, ACTR3C, ENSG00000120341, HNRNPLL, LINC00632, ZNF66,
TCAF1, AL121890.5, AL592494.2, BTLA, ATP6V0CP3, NFKBIA, LINC00330, CFAP69P1, SDR16C5, UBE2H, TMEM219, LEMD3, NUDT16-DT, ALDH3A2, UNC5B, MICOS10, PSTPIP1, MUC1, ENSG00000257725, NHP2, MIR4328, GPR137, GUSB, NSRP1, ENSG00000225808,
HYOU1, ADAMTSL3, ALOX12P2, ZNF569, DNTTIP1, ENSG00000269145, P4HA1, ENSG00000260170, DDX43P3, SUFU, CANT1, PACC1, GNB5, LY6G5B, OR8B6P, MRPS14, ENSG00000250409, RPL27P3, VDAC1, KRT23, AL161640.1, CYB5A, ENSG00000217805, UTP18, AC106037.3,
GTF2A1, ZMIZ1, ATP13A4, ENSG00000241572, TDP2, RCBTB1, ENSG00000277542, SNUPN, AC093248.1, SIAE, ENSG00000228801, REXO4, KIF26B, AKNAD1, EGLN1, TSC22D1, CAPSL, ALG5, SRSF5, ENSG00000225813, ENSG00000254240, LINC02944, MTRES1P2, ENSG00000272476, GABRA2,
POLR1B, FGGY, MUC3A, ENSG00000185168, TMEM171, EIF2A, PSME3, ASTN2, NDST3, ELK1, RUMY2, PDZD2, INTS10, SLC16A3, COTL1, DUSP3, MIR4257, PHKG2, BLOC1S1, SPAG17, FGF9, RBM4, ASPHD2, TAF1A-AS1, MRPS5,
SRSF11, JAG1, ENSG00000242735, HIGD1AP13, ATP6AP1-DT, DHRS4, RPL32P20, STK3, RWDD2B, SCGB1D2, SLC12A5, MIR193A, ZNF524, NOP58, RBM28, TRIP10, RNF141, CD74, ATXN7L3, COMMD6, SRP72P1, ITGA1, ZFAND5, ENSG00000223485, SNAPC5,
RNF212, TMOD4, USF1, EIF3KP3, MYO18A, PRR5-ARHGAP8, CPPED1, SLC17A3, AC246785.3, DPH1, MRPS15, PCDHGB1, NTM-AS3, COLCA1, OVOL1, PLCXD1, ENSG00000261215, CIC, TMEM86A, RN7SL621P, AC100778.2, ENSG00000269460, ATP5F1C, TAS1R1, RAB35-AS1,
AC116348.3, ENSG00000253477, SKA1, AL022328.3, MLF1-DT, DNAJA2-DT, PCBP4, NIT1, MIR4681, ENSG00000274915, ZMYND19, RMRP, CISTR, AMDHD1, PPIL1, FBL, MIR6780B, GPHRB, USP17L3, RFX5, OXCT1, DENND4C, WDR44, SNORD3D, SIGLEC16,
TRAPPC2L, AC104794.4, RPP25L, CERS3, CILK1, LINC02410, LINC02083, ITGA2, AAAS, MRPL40, KDM4C, SULT2B1, ZNF606-AS1, ENSG00000280440, HEATR5A, RP1, LILRA5, TRPC7, PSMD9, ZNF438, AC090360.1, MCCC1, MNAT1, ADAT1, AL121583.1,
HMGN1P31, DNAI3, ENSG00000251844, PDCD1LG2, CRPPA-AS1, ENSG00000258325, ATXN2L, N4BP1, STXBP5-AS1, AC004080.2, ZNF165, ENSG00000235181, XRCC1, TWNK, CCDC85A, ZSCAN9, Metazoa_SRP, AMMECR1, FGD6, CHRNB2, AHNAK2, PGGHG, RSRC1, SENP8, UBE2F-SCLY,
TOM1, ANXA3, SLC5A2, MIR1302-3, SYNGR4, ENSG00000255663, AC135048.3, CPB1, UFSP1, KCNH4, CSTF1, LINC01010, PXMP2, UNC13D, ENSG00000178636, BTRC, TBCCD1, AC025048.1, RPS14P1, SLCO4A1, RAD21-AS1, ENSG00000260992, SPIRE2, ADRA1B, AC011474.3,
CHMP6, NCBP1, MKRN2, TBC1D15, GIMAP2, RPL30, TUSC1, LINC01132, ARSK, ENSG00000276991, ALG10, SPEG, ENSG00000262583, MIR5089, ZNF324B, CXCL5, ZNF430, TOM1L1, CABP1, EFNB1, GSTCD, CDKN2A, DLG5, USP39, SLC35B4,
ZNF384, ZNF529-AS1, KCNH1, AC010907.1, SLC10A6, CDKN2B-AS1, LOC643014, RPS20P23, FHIP1B, HDDC3, TTC9B, ENSG00000225264, PIGA, WIPF1, MFSD8, DLC1, MOV10L1, MIR4783, LINC01697, AC026954.3, ENSG00000218180, ENSG00000226604, ENSG00000258876, CADM4, PARP14,
AL138762.1, ENSG00000207922, ENSG00000237158, NFKBIZ, VPS41, ENSG00000260289, XPNPEP2, AL137060.3, SLC12A2-DT, AL357140.2, GTF2H4, URGCP-MRPS24, ENSG00000274293, AC131391.1, AC008667.3, CCDC183-AS1, LOC100130548, MS4A14, MED27, CUTC, PHF23, NPHP3, ENSG00000279939, MIR6781, KHDC1-AS1,
RN7SKP13, ENSG00000259677, DNAJC19, ENSG00000249209, ARHGAP40, RAB4A, KRT34, COG5, ZNF552, TBC1D30, GTF2A2, ENSG00000267583, AL138760.1, LINC01614, DNAAF4, LYPLAL1-DT, MUS81, TSHZ3, CACNA1H, ENSG00000244619, RPL26P30, ENSG00000260498, ZNF818P, PSD3-AS1, AMOTL1,
CHPF2, FEM1A, AL136115.1, ENSG00000267737, FMO1, EPHX3, OR10S1, LOLI1, SLC35A3, ENSG00000259562, ANO10, PITPNA, PRR15, SOX13, SMC2, NECAP1, RNF10, CELSR2, ATP10D, SGO1P1, TNNI2, ADNP, FAM234A, MT-TH, CYP1B1,
ZNF833P, RPL23AP77, ENSG00000235592, ADAMTSL5, ACSM4, ZFTRAF1, ENSG00000258999, PJA2, COL22A1, ENSG00000282339, PRMT7, AC087623.1, DENND1B, TMEM14C, ALAS1, TTC14, MKRN2OS, BICRA, ENSG00000235371, ENSG00000235189, PABPN1, EAF2, ARHGAP27P1-BPTFP1-KPNA2P3, WASF2, TEX19,
PRICKLE3, SMYD3, CAB39L, RPS23P3, F13A1, MTA2, RPL19, ENSG00000225506, RRP8, LINC01730, LINC02620, SGO1, MICALL2, SUPV3L1, ENSG00000281311, SNRNP70, MTPAP, B4GAT1-DT, NAIPP3, CSE1L-DT, TMEM135, MRPL16, TP63, ADGRE1, ENSG00000214111,
AL691482.3, SPDL1, EXOSC10, GRK1, MYBL1, TMUB2, RAB8A, DIAPH3-AS1, ENSG00000266302, CD83, EFR3A, MAPK6, PDE5A, PDPK1, RALGDS, THAP9, SP2, ROMO1, APOBEC3B, NAALADL2, TMEM267, ENSG00000230438, PIM3, RTL5, TLR1,
AKAP1, TRIP6, RPL23AP7, AC020558.1, LOC124900439, EIF4A1P7, ENSG00000240524, PSME2, SERPINA3, ENSG00000253319, ENSG00000274347, BACH2, ENSG00000277143, CIBAR1-DT, ETNK2, BAZ2A, ARFGAP3, TRBV7-2, CASP7, ATP2A1, CEP170B, VPS26A, SLC22A15, C9orf152, LILRB2,
VIPAS39, GDPGP1, VPS36, RAB15, ABCA6, MIR211, ENSG00000267751, SLC9A2, AC108693.2, MRPL2, LINC00112, ENSG00000223734, UXT, ENSG00000254842, CPT1A, KCNK6, ZNF530, FHIP2A, ILF3, ZFYVE27, LINC00174, ASPDH, ENSG00000245910, MRPL19, CCNB1IP1,
DDX5, ENSG00000266865, CROCCP2, ENSG00000256171, PRR15L, DTHD1, DPYSL3, AC068473.5, TBXA2R, ZNF726, RPS6KB1, CAPS2, RPS15P1, ZNF516, CATSPER1, PITPNA-AS1, AC097478.3, ZNF189, PIP5K1A, UBE2L5, DCN, SUPT20H, FBXO4, LOXL1, TRAV36DV7,
AL158817.1, PI16, ENSG00000245958, CXXC4-AS1, SEMA3E, PKP1, NDE1, PEDS1-UBE2V1, LINC00323, ENSG00000251508, HSH2D, ENSG00000179362, ETV3, IRS2, EIF2D, CASTOR1, SHKBP1, MIR6802, DYRK3, AL353801.3, UST, AP001267.1, NDRG2, CEP76, ENSG00000255992

Factor: STAT3 (signal transducer and activator of transcription 3)
